# non-syndromic X-linked intellectual disability 41

Organism: Rattus norvegicus
Source: Rat Genome Database disease ontology annotations
Evidence codes: ISO sequence orthology

A non-syndromic X-linked intellectual disability characterized by mild to moderate intellectual disability that has material basis in heterozygous mutation in the GDI1 gene on chromosome Xq28.

Genes annotated directly (1):
- Gdi1 (GDP dissociation inhibitor 1): ISO from OMIM; ISO from ClinVar PMID:25559331

Identifier: DOID:0112058
Synonyms: INTELLECTUAL DISABILITY, X-LINKED 41; MRX41; MRX48; XLID41; X-linked intellectual developmental disorder 41; X-linked mental retardation 41
Parent terms: is a non-syndromic X-linked intellectual disability; is a X-linked dominant disease
